Relations of Homo sapiens PEG10 in MSigDB transcription factor motif sets, through Pathway Commons

PEG10 has its expression controlled by ETS1; ETS2; MYOD1; NHLH1; POU3F1; REPIN1; STAT6; TCF3.